# STAT4 (signal transducer and activator of transcription 4)

Organism: Homo sapiens
Source: ChEA3, GTEx co-expression library
Content: the 300 genes whose expression follows the factor's most closely across GTEx samples

Co-expressed genes (300):
GPR18, SAMD3, CXorf65, TTC16, KLRK1, ZAP70, ARMH1, PYHIN1, CD96, CD247, TSPAN32, KLRD1, SLC45A4, CD6, CD7, KIF21B, ITK, KLRB1, TBX21, CLDND2, FASLG, FAM78A, DHX34, SLA2, SH2D2A,
ZNF831, TIGIT, TRAT1, ARRDC5, FMNL1, CD5, PCED1B-AS1, SCML4, ICOS, CD2, KLRF1, THEMIS, CD244, KCNA3, GZMM, CD40LG, TXK, UBASH3A, ITGAL, CD3E, FCRL6, SH2D1A, IL12RB1, LCK, KLRG1,
CD3D, GZMK, ELL, CORO7, GZMB, LINC02481, ARID3B, AKNA, PTPN7, SIRPG, CD8B, CCR4, SKAP1, TAGAP, CD3G, SYTL3, RNF166, CTSW, NARF, MEI1, KLRC4, C11orf21, CSNK1G2, PATL2, LCP2,
NKG7, LOXHD1, DOK2, HCST, ABHD16B, ARHGAP45, ZBP1, NCR3, CYTIP, PRF1, GRAP2, GZMA, NCR1, ITPRIPL1, AOAH, GZMH, LINC02325, CFAP58, TBC1D10C, SLC26A8, ANXA2R, ADA2, RELT, FAM53C, IL2RG,
DENND1C, RASAL3, CD8A, GAB3, C5orf58, PRMT2IP, HLA-B, TMIGD2, XCL2, ACAP1, SHISAL2A, PIK3R5, HSH2D, PDCD1, HBB, TACC3, FBXL13, CARD11, PPP6R1, STK10, HBA2, CD160, IKZF1, GPR171, LINC02384,
ARHGAP26, TRAF3IP3, ZNF80, DNAAF11, SLC22A16, CFAP92, LY9, ULK4, HEMGN, SLFN12L, CMTM1, LIMD2, CATSPER1, LRCH4, CD300E, ITGB2-AS1, PHOSPHO1, LINC00861, RUBCNL, KLRC1, NT5DC4, CXCL16, TNFRSF1B, TMEM71, ARHGAP9,
KIR3DX1, CD300A, ZNF200, C5AR1, UNC119, PLCB2, ADAM8, LINC01882, TAF10, DEF6, ZMYND15, INPP5D, USP32, ABCA7, SLC39A3, LINC00299, CABLES2, FGD3, ARAP1-AS2, CD37, NLRC3, CD28, PSTPIP1, ARHGAP25, EFHD2,
ARHGAP4, NFYA, MATK, LINC00402, TNFSF8, CDKN2D, CXCR4, HENMT1, OSBP2, GRK6, KIR3DL2, ZNF683, HBD, DNAH1, SUSD1, LINC02273, M1AP, HCAR3, PLAUR, TREM1, UBXN11, KIR2DL3, THEMIS2, CFAP45, CCR5,
MAP4K2, GNLY, EGLN2, GTPBP1, OSM, CD300LB, BIN2, FCN1, PNPLA6, KLRC3, RUNX3, C17orf107, FAM209B, SIRPD, MEFV, ABI3, TCF7, NFKBID, EHD1, EXOSC4, XCL1, DRC2, ARRB2, CEACAM3, CTPS2,
PTPRCAP, DUS2, ZNF746, VCF1, FYB1, MAP1S, DNAJC4, KLHDC4, UBBP4, IL2RB, LAIR2, PRSS57, PARVG, WAS, LIM2, ARSA, TBC1D25, VAV1, HYAL3, ISG20, FAM209A, GFI1, PTPRC, TBC1D10B, LINC00494,
RAC2, PILRA, SNX20, C12orf42, PACS1, SIRPG-AS1, KIR3DL1, SIGLEC17P, VNN3P, PUM1, CREM, SPACDR, CARD19, TBPL1, EOMES, ARHGAP26-IT1, NLRP7, AMPD2, HAVCR2, PSENEN, STK17A, IL10RA, AMDHD2, RRN3P2, FCAR,
ITGAX, JARID2-AS1, LEPROTL1, SLC2A6, RABIF, PRAM1, PIK3CG, KIR2DL1, PHKG2, PADI4, GPSM3, STRADA, CNPY3, SAP25, MAD1L1, LPAR2, GMIP, ZNF394, MYO1G, DNAH17, RNF138, LYAR, SIPA1, KIR2DL4, SPATC1
